# regulation of vesicle-mediated transport

Organism: Homo sapiens
Source: Harmonizome dataset GO Biological Process Annotations 2023
Set type: biological process
Association: gene-biological process associations from curated gene annotations
Measurement: association by literature curation

Any process that modulates the rate, frequency, or extent of vesicle-mediated transport, the directed movement of substances, either within a vesicle or in the vesicle membrane, into, out of or within a cell. (Gene Ontology, GO_0060627)

Genes (90):
ABL1, ABL2, AP2S1, APEX1, ARFGAP3, ATP9A, BET1L, CD177, CD22, CDH13, CHMP3, CPLANE2, CPLX1, CPLX2, DENND10, DENND10P1, DNAJC13, DNAJC5, FES, GAS1, HIP1, HIP1R, LGI3, LRRK2, LYSET,
MAP2K1, MAP2K2, MAPK1, MAPK3, MBTPS1, NELL1, NSF, OCRL, OPHN1, PACSIN1, PACSIN2, PACSIN3, PICALM, PLA2G3, PLD1, PLD2, PTPN1, RAB11A, RAB11B, RAB12, RAB13, RAB17, RAB21, RAB25, RAB26,
RAB33B, RAB3A, RAB3B, RAB3C, RAB3D, RAB4A, RAB4B, RAB5B, RAB8A, RAB8B, RALA, RIMS2, RINT1, RIT2, RNF139, RUFY1, RUFY2, SCFD1, SEPTIN1, SEPTIN2, SEPTIN4, SEPTIN5, SLC30A8, SNX12, SNX17,
SPHK1, SRC, STON1, STON2, STX4, STXBP5, STXBP5L, SYT1, TPCN2, TSC2, USP6, USP7, VAMP2, YIPF5, ZFYVE16

Link: http://amigo.geneontology.org/amigo/term/GO_0060627
